HYLS1 (Homo sapiens): relations recorded in curated interaction databases

HYLS1 interacts with CEP120 (BioGRID) [PMID 33961781]; ERG28 (IntAct/BioGRID/HPRD) [PMID 16169070]; GOLGA2 (IntAct/BioGRID) [PMID 25416956]; HAUS8 (IntAct/BioGRID) [PMID 28514442, 33961781]; IDE (IntAct/BioGRID) [PMID 26186194, 28514442, 33961781]; SNCA (BioGRID) [PMID 18614564].